Disease: epidermal nevus
Species: Homo sapiens
Database: Rat Genome Database disease ontology annotations
Description: A skin disease characterized by localized epidermal thickening with hyperpigmentation that develops at or shortly after birth.
Identifier: DOID:0111162
Synonyms: epidermal naevus; nonepidermolytic keratinocytic nevus
Parent terms: is a skin disease; is a Nevus
Child terms with annotated genes: Nevus Comedonicus (1)
Evidence codes: EXP inferred from experiment; IAGP association of genotype and phenotype

Genes annotated directly (10):
- FGFR3 (fibroblast growth factor receptor 3): EXP from CTD; IAGP from OMIM; IAGP from ClinVar PMID:10; 10 more
- KRAS (KRas proto-oncogene, GTPase): IAGP from ClinVar PMID:11668624
- NRAS (NRAS proto-oncogene, GTPase): EXP from CTD; IAGP from OMIM; IAGP from ClinVar PMID:10821536; 1 more
- HRAS (HRas proto-oncogene, GTPase): EXP from CTD; IAGP from OMIM; IAGP from ClinVar PMID:11150980
- H1-4 (H1.4 linker histone, cluster member): IAGP from ClinVar PMID:25741868
- PIK3CA (phosphatidylinositol-4,5-bisphosphate 3-kinase catalytic subunit alpha): EXP from CTD; IAGP from OMIM; IAGP from ClinVar PMID:17376864; 2 more
- CHD2 (chromodomain helicase DNA binding protein 2): IAGP from ClinVar PMID:23708187
- LRRC56 (leucine rich repeat containing 56): IAGP from ClinVar PMID:11150980
- COL7A1 (collagen type VII alpha 1 chain): IAGP from ClinVar PMID:28492532
- SLC16A2 (solute carrier family 16 member 2): IAGP from ClinVar PMID:21835051

Further genes annotated to more specific terms (1):
- NEK9 (NIMA related kinase 9)
